Transcription factor: THRAP3 (thyroid hormone receptor associated protein 3)
Species: Homo sapiens
Database: TransmiR v3, ChIP-seq

Level 1: binding at a predicted promoter (8):
- hsa-mir-8089
- hsa-mir-6724-3
- hsa-mir-5087
- hsa-mir-12136
- hsa-mir-10401
- hsa-mir-3648-1
- hsa-mir-6132
- hsa-mir-6724-1

Level 2: binding at a promoter supported by high-throughput data (2):
hsa-mir-3655, hsa-mir-6866
